Organism: Homo sapiens
Source: Gene Ontology annotations
Aspect: biological process
Evidence codes: IDA direct assay

Genes annotated directly (1):
- UVRAG (UV radiation resistance associated): involved in, IDA PMID:22542840

Further genes annotated to more specific terms (106):
- CDK5R2 (cyclin dependent kinase 5 regulatory subunit 2)
- INCA1 (inhibitor of CDK, cyclin A1 interacting protein 1)
- CD300A (CD300a molecule)
- IP6K2 (inositol hexakisphosphate kinase 2)
- CDC6 (cell division cycle 6)
- FLT3 (fms related receptor tyrosine kinase 3)
- FLT1 (fms related receptor tyrosine kinase 1)
- ELANE (elastase, neutrophil expressed)
- WNT5A (Wnt family member 5A)
- MAP3K7 (mitogen-activated protein kinase kinase kinase 7)
- CCNY (cyclin Y)
- TPD52L1 (TPD52 like 1)
- CDC37 (cell division cycle 37, HSP90 cochaperone)
- MAP2K2 (mitogen-activated protein kinase kinase 2)
- DIRAS3 (DIRAS family GTPase 3)
- FGF1 (fibroblast growth factor 1)
- HIPK3 (homeodomain interacting protein kinase 3)
- PKIA (cAMP-dependent protein kinase inhibitor alpha)
- FGF2 (fibroblast growth factor 2)
- TAOK3 (TAO kinase 3)
- TRAF2 (TNF receptor associated factor 2)
- PTPRJ (protein tyrosine phosphatase receptor type J)
- PIK3CG (phosphatidylinositol-4,5-bisphosphate 3-kinase catalytic subunit gamma)
- PTPN22 (protein tyrosine phosphatase non-receptor type 22)
- CDK12 (cyclin dependent kinase 12)
- LYN (LYN proto-oncogene, Src family tyrosine kinase)
- S100A12 (S100 calcium binding protein A12)
- SASH1 (SAM and SH3 domain containing 1)
- DNAJA1 (DnaJ heat shock protein family (Hsp40) member A1)
- EZH2 (enhancer of zeste 2 polycomb repressive complex 2 subunit)
- STK38
- ADIPOQ (adiponectin, C1Q and collagen domain containing)
- CCNE2 (cyclin E2)
- PSMD10 (proteasome 26S subunit, non-ATPase 10)
- RGS14 (regulator of G protein signaling 14)
- TSG101 (tumor susceptibility 101)
- KSR1 (kinase suppressor of ras 1)
- PKMYT1
- SIRT1 (sirtuin 1)
- PIK3R6 (phosphoinositide-3-kinase regulatory subunit 6)
- TRIB3 (tribbles pseudokinase 3)
- PYCARD (PYD and CARD domain containing)
- BCCIP (BRCA2 and CDKN1A interacting protein)
- MAPK8IP1 (mitogen-activated protein kinase 8 interacting protein 1)
- CIB1 (calcium and integrin binding 1)
- CDK5RAP3 (CDK5 regulatory subunit associated protein 3)
- RAPGEF2 (Rap guanine nucleotide exchange factor 2)
- BLM (BLM RecQ like helicase)
- TENM1 (teneurin transmembrane protein 1)
- TLR6 (toll like receptor 6)
- AGT (angiotensinogen)
- IRAK1 (interleukin 1 receptor associated kinase 1)
- CCNT1 (cyclin T1)
- HERC5 (HECT and RLD domain containing E3 ubiquitin protein ligase 5)
- PAQR3 (progestin and adipoQ receptor family member 3)
- FGFR1 (fibroblast growth factor receptor 1)
- TRIB1 (tribbles pseudokinase 1)
- CCNT2 (cyclin T2)
- ETAA1 (ETAA1 activator of ATR kinase)
- PDCD10 (programmed cell death 10)
- ERBB2 (erb-b2 receptor tyrosine kinase 2)
- MST1 (macrophage stimulating 1)
- CDKN3 (cyclin dependent kinase inhibitor 3)
- FGF18 (fibroblast growth factor 18)
- NOLC1 (nucleolar and coiled-body phosphoprotein 1)
- DIPK2A (divergent protein kinase domain 2A)
- PDGFRB (platelet derived growth factor receptor beta)
- IRAK4 (interleukin 1 receptor associated kinase 4)
- CDC25C (cell division cycle 25C)
- MAP2K1 (mitogen-activated protein kinase kinase 1)
- DEFB114 (defensin beta 114)
- CDKN2A (cyclin dependent kinase inhibitor 2A)
- APC (APC regulator of Wnt signaling pathway)
- HGS (hepatocyte growth factor-regulated tyrosine kinase substrate)
- CDC25A (cell division cycle 25A)
- SERTAD1 (SERTA domain containing 1)
- PDCD4 (programmed cell death 4)
- HMGA2 (high mobility group AT-hook 2)
- DUSP7 (dual specificity phosphatase 7)
- MT-RNR1 (mitochondrially encoded 12S RNA)
- RASGRP1 (RAS guanyl releasing protein 1)
- IRGM (immunity related GTPase M)
- AIDA (axin interactor, dorsalization associated)
- MST1R (macrophage stimulating 1 receptor)
- TFAP4 (transcription factor AP-4)
- CRIPTO (cripto, EGF-CFC family member)
- MYD88 (MYD88 innate immune signal transduction adaptor)
- TRIB2 (tribbles pseudokinase 2)
- MAP3K4 (mitogen-activated protein kinase kinase kinase 4)
- IRAK2 (interleukin 1 receptor associated kinase 2)
- GADD45A (growth arrest and DNA damage inducible alpha)
- SYAP1 (synapse associated protein 1)
- CDK5RAP1 (CDK5RAP1 mitochondrial tRNA methylthiotransferase)
- PTPN1 (protein tyrosine phosphatase non-receptor type 1)
- PIK3R5 (phosphoinositide-3-kinase regulatory subunit 5)
- LATS1 (large tumor suppressor kinase 1)
- CDKN1B (cyclin dependent kinase inhibitor 1B)
- LATS2 (large tumor suppressor kinase 2)
- GTF2H1 (general transcription factor IIH subunit 1)
- PDGFB (platelet derived growth factor subunit B)
- CCNG1 (cyclin G1)
- CDK5R1 (cyclin dependent kinase 5 regulatory subunit 1)
- NEK10 (NIMA related kinase 10)
- RHOA (ras homolog family member A)
- NPPA (natriuretic peptide A)
- CCNK (cyclin K)

GO term: regulation of protein serine/threonine kinase activity
Any process that modulates the rate, frequency, or extent of protein serine/threonine kinase activity.
Identifier: GO:0071900
Parent terms: is a regulation of protein kinase activity
Child terms with annotated genes: regulation of cyclin-dependent protein serine/threonine kinase activity (31); regulation of MAP kinase activity (58); negative regulation of protein serine/threonine kinase activity (30); positive regulation of protein serine/threonine kinase activity (44); regulation of protein kinase C activity (2); regulation of cAMP-dependent protein kinase activity (4)
